# EMBELIN TTD 00007821

Organism: Homo sapiens
Source: Enrichr library DSigDB
Set type: genes related to a drug: targets, kinase assay hits, perturbation signatures and literature links
Resource: http://tanlab.ucdenver.edu/DSigDB/DSigDBv1.0/

Genes (26):
CYP2D6, ALDH1A1, KDM4A, PLK1, BCL2L1, CYP2C9, CRHR2, PPP1CA, XIAP, SENP8, MCL1, PTGER2, HSD17B10, FASN, KDM4E, ALOX15B, PIN1, PAFAH2, MC4R, ALOX15, ALOX12, MAPT, HPGD, CRHBP, TP53,
GSTO1
